Organism: Mus musculus
Source: TFLink, small-scale evidence

Targets (1):
- Ccnd1 (cyclin D1): inferred by curator [TRRUST]; PMID 29087512, 12756225

Transcription factor: Tob1 (transducer of ErbB-2.1)
